KAT6A (lysine acetyltransferase 6A)
Homo sapiens, RegNetwork

Targets (6):
SPI1, ATXN1, RUNX1, HOXA9, ATN1, RERE
